# protein modification by small protein conjugation (GO:0032446)

Organism: Drosophila melanogaster
Source: FlyEnrichr library GO Biological Process GeneRIF Predicted zscore
Set type: genes predicted for the term from their co-expression with genes already linked to it

Genes (26):
- Incenp (Inner centromere protein)
- BubR1 (Bub1-related kinase)
- Tudor-SN (Tudor staphylococcal nuclease)
- polybromo (polybromo)
- pnut (peanut)
- asl (asterless)
- polo (polo)
- Caf1-55 (Chromatin assembly factor 1, p55 subunit)
- dup (double parked)
- HDAC1 (Histone deacetylase 1)
- nito (spenito)
- pzg (putzig)
- CoRest (CoRest)
- Top2 (Topoisomerase 2)
- Sfmbt (Scm-related gene containing four mbt domains)
- mbt (mushroom bodies tiny)
- Cbp80 (cap binding protein 80)
- egg (eggless)
- Chro (Chromator)
- Cul1 (Cullin 1)
- ADD1 (ADD domain-containing protein 1)
- drosha (drosha)
- Hmr (Hybrid male rescue)
- mod(mdg4) (modifier of mdg4)
- Prp40 (pre-mRNA processing factor 40)
- Top1 (Topoisomerase 1)
